Organism: Homo sapiens
Source: Enrichr library Rare Diseases AutoRIF Gene Lists
Set type: genes associated with a disease
Resource: https://amp.pharm.mssm.edu/geneshot/

Genes (318):
ACE, ACR, ADAMTS16, AHI1, ALK, ALPL, ANG, ANKRD55, ANKS1B, APC, APOE, ARC, ARHGEF1, ASTN2, ATPSCKMT, ATRX, BAD, BAX, BCAP29, BCL2, BCR, BDNF, BLK, BLM, C1S,
C2, C3, C4A, C4B, CAD, CAMK2B, CAPN10, CAST, CCL2, CCL21, CCL5, CCR5, CCT5, CD14, CD274, CD28, CD34, CD4, CDK4, CDKN2A, CEACAM5, CENPO, CHEK2, CHRNA3, CHST11,
CIITA, CLTC, CMA1, COG5, COL11A1, COL1A1, COL24A1, COL2A1, COL3A1, COL4A4, COL5A1, COL5A2, COMT, CRH, CRLF2, CRP, CSRP3, CTLA4, CTNND2, CTSD, CXCL5, CYP19A1, CYP27B1, CYP3A4, D2HGDH,
DAP, DICER1, DPP4, DR1, DRD3, DRD4, DRD5, DROSHA, DUS4L, ECE1, ECE2, EP300, ERAS, ESR1, ESR2, EXOSC10, EXT1, EXT2, F2, FAS, FBN1, FCGR2A, FCGR2B, FCGR3A, FCGR3B,
FGFR3, FH, FHIT, FILIP1, FOXL2, FTO, GAA, GADL1, GALE, GAN, GAPDH, GATA1, GATA3, GCA, GLA, GLI2, GLT8D1, GNL3, GPI, GPR22, GSDMB, GSTM1, GSTM3, GSTP1, GSTT1,
HFE, HLA-A, HLA-B, HLA-C, HLA-DPA1, HLA-DPB1, HLA-DQA1, HLA-DQB1, HLA-DRA, HLA-DRB1, HMGN3, HP, HPRT1, HSPA1A, HSPA1B, HTR1A, HTR1B, ICAM1, ICOS, IDE, IDH1, IDH2, IFNA1, IFNG, IFRD1,
IGF2, IGFBP1, IHH, IKZF1, IL10, IL12RB2, IL18R1, IL1RN, IL2, IL23A, IL23R, IL6, IL6R, INPPL1, IRF1, JUNB, KCNJ11, KIT, KLF6, KRAS, L2HGDH, LCE3C, LDB3, LHFPL5, LIPA,
LMAN1L, LMNA, LOX, LPA, LRCH1, LTBP2, MAF, MAK, MAL, MALL, MAOA, MARCO, MBP, MC1R, MCF2L, MED13, MEN1, MGAT5, MICA, MIF, MME, MMP1, MMP2, MS4A2, MSC,
MTR, MYH7, MYO10, NAV1, NCKAP5, NCOA3, NF1, NFIA, NFKBIL1, NGF, NIPBL, NODAL, NOS1, NOS2, NOS3, NPM1, OSBPL9, PALM, PHF2, PIP, PKP2, PLAU, PLCL1, PLN, POLE,
POLI, POLR3A, POMC, POR, POSTN, POU5F1, PPFIBP1, PRKAR2B, PRKCA, PRKG1, PRL, PSMD3, PTEN, PTGER3, PTGS2, PTH, PTH1R, PTHLH, PTPN11, PTPN22, PTPRF, PURA, RB1, RECQL4, RET,
RGS1, RHO, RO60, RORC, RPE, RPS6, S100A8, SCAMP2, SCN9A, SCT, SDHA, SDHB, SDHC, SDHD, SENP6, SGCD, SGPL1, SH2B3, SLC26A2, SLC26A8, SLC5A3, SLC6A3, SMAD3, SMAD6, SMAD7,
SMO, SMS, SOX9, SPINK5, SRPK1, SSB, STAT4, STAT6, STT3B, STXBP5, TAP2, TCF4, TCF7L2, TCP1, TET2, TF, TGFB1, TGFB2, TGFB3, TGFBR3, TLR4, TNF, TNFRSF11A, TNFRSF1B, TNNT2,
TOMM40, TP53, TPM3, TPMT, TRAF6, TRIO, TSLP, TTN, TYK2, UBE2L3, UBE3B, ULK3, VAV3, VCL, VDR, WRN, YWHAZ, ZFP57

Gene set: Ollier disease
